Organism: Homo sapiens
Source: miEAA, miRTarBase mature

microRNAs (30):
hsa-miR-548ah-5p, hsa-miR-137-3p, hsa-miR-26b-5p, hsa-miR-106b-5p, hsa-miR-20b-5p, hsa-miR-142-5p, hsa-miR-144-3p, hsa-miR-106a-5p, hsa-miR-320a-3p, hsa-miR-16-1-3p, hsa-miR-577, hsa-miR-93-5p, hsa-miR-3609, hsa-miR-526b-3p, hsa-miR-4684-3p, hsa-miR-744-3p, hsa-miR-1178-3p, hsa-miR-17-5p, hsa-miR-1-3p, hsa-miR-4796-3p, hsa-miR-5003-5p, hsa-miR-216b-3p, hsa-miR-155-5p, hsa-miR-377-3p, hsa-miR-5590-3p,
hsa-miR-20a-5p, hsa-miR-186-5p, hsa-miR-153-5p, hsa-miR-519d-3p, hsa-miR-4709-5p

microRNA set: PLS1
